# CDP-diacylglycerol-serine O-phosphatidyltransferase activity

Organism: Bos taurus
Source: Gene Ontology annotations
Aspect: molecular function
Evidence codes: IEA electronic annotation

Catalysis of the reaction: CDP-diacylglycerol + L-serine = CMP + O-sn-phosphatidyl-L-serine.

Genes annotated directly (1):
- PTDSS2 (phosphatidylserine synthase 2): enables, IEA

Identifier: GO:0003882
Parent terms: is a CDP-alcohol phosphatidyltransferase activity
